Organism: Homo sapiens
Source: Harmonizome dataset GO Biological Process Annotations
Set type: biological process
Association: gene-biological process associations from curated gene annotations
Measurement: association by literature curation

Genes (22):
- DNMT1 (DNA methyltransferase 1)
- MACROH2A1 (macroH2A.1 histone)
- SKIC8 (SKI8 subunit of superkiller complex)
- KMT2A (lysine methyltransferase 2A)
- OGT (O-linked N-acetylglucosamine (GlcNAc) transferase)
- GATA3 (GATA binding protein 3)
- CTR9 (CTR9 component of Paf1/RNA polymerase II complex)
- SNW1 (SNW domain containing 1)
- KMT2B (lysine methyltransferase 2B)
- RTF1 (RTF1 homolog, Paf1/RNA polymerase II complex component)
- CTCFL (CCCTC-binding factor like)
- BCOR (BCL6 corepressor)
- ZNF335 (zinc finger protein 335)
- BRCA1 (BRCA1 DNA repair associated)
- GCG (glucagon)
- DNMT3B (DNA methyltransferase 3 beta)
- MYB (MYB proto-oncogene, transcription factor)
- PYGO2 (pygopus family PHD finger 2)
- GFI1B (growth factor independent 1B transcriptional repressor)
- KDM1A (lysine demethylase 1A)
- PAXIP1 (PAX interacting protein 1)
- CTNNB1 (catenin beta 1)

Gene list: regulation of histone h3-k4 methylation
Any process that modulates the frequency, rate or extent of the covalent addition of a methyl group to the lysine at position 4 of histone H3. (Gene Ontology, GO_0051569)
Link: http://amigo.geneontology.org/amigo/term/GO:0051569
